Organism: Mus musculus
Source: Gene Ontology annotations
Aspect: biological process
Evidence codes: IDA direct assay; IEA electronic annotation; IMP mutant phenotype; ISO sequence orthology

Genes annotated directly (4):
- C2 (complement C2): involved in, IEA; ISO
- C3 (complement component 3): involved in, IEA; ISO
- Ccl2 (C-C motif chemokine ligand 2): involved in, IDA PMID:20691665
- Cd300lf (CD300 molecule like family member F): involved in, IDA PMID:21865548; IMP PMID:26768664

Further genes annotated to more specific terms (2):
Abca7 Trem2

GO term: positive regulation of apoptotic cell clearance
Any process that activates or increases the frequency, rate or extent of apoptotic cell clearance.
Identifier: GO:2000427
Synonyms: positive regulation of apoptotic cell removal; positive regulation of efferocytosis; positive regulation of programmed cell clearance
Parent terms: is a positive regulation of phagocytosis; is a regulation of apoptotic cell clearance
Regulates: positively regulates apoptotic cell clearance
Child terms with annotated genes: positive regulation of engulfment of apoptotic cell (2)
